Relations of Homo sapiens FXYD3 in curated interaction databases, through Pathway Commons

FXYD3 interacts with AGR3 (IntAct/BioGRID) [PMID 32296183]; ANK1 (IntAct/BioGRID) [PMID 32296183]; AQP6 (IntAct/BioGRID) [PMID 32296183]; AQP9 (IntAct/BioGRID) [PMID 32296183]; ARFGEF1 (BioGRID) [PMID 33961781]; ATP6V1H (BioGRID) [PMID 33961781]; ATR (BioGRID) [PMID 33961781]; BCL2L13 (IntAct/BioGRID) [PMID 32296183]; BEST2 (IntAct/BioGRID) [PMID 32296183]; BRAT1 (BioGRID) [PMID 33961781]; CD79A (IntAct/BioGRID) [PMID 32296183]; CIP2A (BioGRID) [PMID 33961781]; CNR2 (IntAct/BioGRID) [PMID 32296183]; CREB3 (IntAct/BioGRID) [PMID 21516116, 31515488]; CREB3L1 (IntAct/BioGRID) [PMID 21516116, 32296183]; CYB5R3 (IntAct/BioGRID) [PMID 32296183]; DCUN1D5 (BioGRID) [PMID 33961781]; DNAAF5 (BioGRID) [PMID 33961781]; DNM3 (BioGRID) [PMID 33961781]; EBP (IntAct/BioGRID) [PMID 32296183]; ERG28 (IntAct/BioGRID) [PMID 32296183]; ERGIC3 (IntAct/BioGRID) [PMID 32296183]; EXOC2 (BioGRID) [PMID 33961781]; FAM209A (IntAct/BioGRID) [PMID 32296183]; FBXL12 (IntAct/BioGRID/HPRD) [PMID 16169070].
FXYD3 interacts with FCGR2A (IntAct/BioGRID) [PMID 32296183]; FFAR2 (IntAct/BioGRID) [PMID 32296183]; GBF1 (BioGRID) [PMID 33961781]; GEMIN8 (BioGRID) [PMID 33961781]; GHITM (IntAct/BioGRID) [PMID 32296183]; GLMN (BioGRID) [PMID 33961781]; GPR152 (IntAct/BioGRID) [PMID 32296183]; GPR37L1 (IntAct/BioGRID) [PMID 32296183]; GPR42 (IntAct/BioGRID) [PMID 32296183]; GPRC5D (IntAct/BioGRID) [PMID 32296183]; IBSP (IntAct/BioGRID) [PMID 32296183]; KASH5 (IntAct/BioGRID) [PMID 32296183]; KCNN4 (IntAct/BioGRID) [PMID 32296183]; LEMD3 (BioGRID) [PMID 33961781]; LMNA (BioGRID) [PMID 24623722]; LTC4S (IntAct/BioGRID) [PMID 32296183]; MAPK6 (IntAct/BioGRID) [PMID 21900206]; MFSD11 (IntAct/BioGRID) [PMID 32296183]; MFSD5 (IntAct/BioGRID) [PMID 32296183]; MGST1 (IntAct/BioGRID) [PMID 32296183]; MTIF3 (IntAct/BioGRID) [PMID 32296183]; NDRG1 (BioGRID) [PMID 33961781]; NDRG3 (BioGRID) [PMID 33961781]; NDRG4 (BioGRID) [PMID 33961781]; NR2F2 (BioGRID) [PMID 33961781].
FXYD3 interacts with NR4A1 (IntAct/BioGRID/HPRD) [PMID 16169070]; NUDT3 (IntAct/BioGRID) [PMID 21900206]; PDS5A (BioGRID) [PMID 33961781]; PLPP6 (IntAct/BioGRID) [PMID 32296183]; SCN3B (IntAct/BioGRID) [PMID 32296183]; SERBP1 (IntAct/BioGRID/HPRD) [PMID 16169070]; SGPL1 (IntAct/BioGRID) [PMID 32296183]; SLC10A1 (IntAct/BioGRID) [PMID 32296183]; SLC10A6 (IntAct/BioGRID) [PMID 32296183]; SLC16A12 (IntAct/BioGRID) [PMID 32296183]; SLC18A1 (IntAct/BioGRID) [PMID 32296183]; SLC1A1 (IntAct/BioGRID) [PMID 32296183]; SLC30A2 (IntAct/BioGRID) [PMID 32296183]; SLC35A1 (IntAct/BioGRID) [PMID 32296183]; SLC35B1 (IntAct/BioGRID) [PMID 32296183]; SLC35C2 (IntAct/BioGRID) [PMID 32296183]; SLC39A2 (IntAct/BioGRID) [PMID 32296183]; SPNS3 (IntAct/BioGRID) [PMID 32296183]; STRIT1 (IntAct) [PMID 32296183]; STX3 (IntAct/BioGRID) [PMID 32296183]; TBC1D15 (BioGRID) [PMID 33961781]; THADA (BioGRID) [PMID 33961781]; TIMM23 (IntAct/BioGRID) [PMID 32296183]; TIMMDC1 (IntAct/BioGRID) [PMID 32296183]; TKFC (BioGRID) [PMID 33961781].
FXYD3 interacts with TLCD1 (IntAct/BioGRID) [PMID 32296183]; TMBIM6 (IntAct/BioGRID) [PMID 32296183]; TMEM179B (IntAct/BioGRID) [PMID 32296183]; TMEM50B (IntAct/BioGRID) [PMID 32296183]; TMEM52B (IntAct/BioGRID) [PMID 32296183]; TMEM80 (IntAct/BioGRID) [PMID 32296183]; TMEM86A (IntAct/BioGRID) [PMID 32296183]; TMEM97 (IntAct/BioGRID) [PMID 32296183]; TNPO1 (BioGRID) [PMID 33961781]; TNPO2 (BioGRID) [PMID 33961781]; TNPO3 (BioGRID) [PMID 33961781]; TSPO2 (IntAct/BioGRID) [PMID 32296183]; USP22 (BioGRID) [PMID 33961781]; XKR3 (BioGRID) [PMID 32296183]; XPO5 (BioGRID) [PMID 33961781]; XPO6 (BioGRID) [PMID 33961781]; XPO7 (BioGRID) [PMID 33961781].
FXYD3 is in a complex with ATP1A1 (IntAct) [PMID 14681455, 18075585, 19542013, 25772291]; ATP1B1 (IntAct) [PMID 14681455, 18075585, 19542013, 25772291].